microRNA set: proteoglycan binding (GO:0043394)
Species: Gallus gallus
Database: miEAA, GO Annotations indirect mature

microRNAs (1):
gga-miR-221-3p
